# trehalose metabolic process

Organism: Candidozyma auris
Source: Gene Ontology annotations
Aspect: biological process
Evidence codes: IEA electronic annotation

The chemical reactions and pathways involving trehalose, a disaccharide that consists of two molecules of glucose and is isomeric with sucrose.

Genes annotated directly: acts upstream of or within, IEA (4):
CJI97_000696, B9J08_000695, B9J08_001695, B9J08_000775

Further genes annotated to more specific terms (3):
CJI97_002357, CJI97_002534, CJI97_000776

Identifier: GO:0005991
Synonyms: mycose metabolic process; mycose metabolism; mykose metabolic process; mykose metabolism; trehalose metabolism
Parent terms: is a disaccharide metabolic process
Child terms with annotated genes: trehalose biosynthetic process (3); trehalose catabolic process (1)
